cfa-miR-380
Canis lupus familiaris, miRDB v6.0

Method: targets predicted by MirTarget, scored from 50 to 100; a score above 80 is most likely real

Predicted targets, score 80 to 90 (70):
AHI1, BCOR, BPNT2, CD3G, CD80, CDIN1, CDIPT, CHD9, CHIC1, DOCK5, EXOC2, FCRLA, GDF3, GLCE, HAUS6, HOOK3, HSD17B11, JADE1, KCNK10, LARP4, LHX9, LPAR3, LRRTM2, LYSMD2, MANEA,
MCMDC2, MFSD6, MGP, MTMR6, MTREX, NDUFB5, NEDD4L, NRXN1, OR52H9, PDZD8, PHTF2, PNISR, POF1B, RAB11FIP2, RAB21, RBM7, RELCH, RRS1, SBSPON, SEC23IP, SELE, SENP7, SEPHS2, SERPINB2, SLITRK4,
SNX13, SUGCT, SUGT1, SYTL3, TENT2, THAP9, TMBIM7, TMEM255A, TPM1, TRA2A, TRAM1L1, TRIM36, TSNAX, TUBGCP3, UBE2D2, UGT3A2, VSTM2A, XRCC4, YTHDF3, ZNF829

Predicted targets, score 90 to 100 (42):
APP, ATL2, ATXN2L, CCDC102B, CDC42EP3, CDH12, CNTN3, COP1, CPPED1, CRISPLD1, EVA1A, FBXO33, GLRB, GTF2A1L, HECA, HNRNPR, HSPA4L, IL21, ITFG1, JAK2, LOC486523, LRRTM3, MEIOC, MTFR1, NBEAL1,
PDE6D, PDLIM5, PEG3, PPP1R8, PTER, RBM26, RERE, RERG, SCEL, SLC25A31, SLC4A10, SOAT1, SSB, TMEM33, TMX3, ZBTB11, ZBTB5

Transcript models since retired from RefSeq, score 80 or more (193):
XM_003434882 XM_003435472 XM_003638950 XM_003640173 XM_005615368 XM_005615369 XM_005615370 XM_005615440 XM_005615550 XM_005615663 XM_005616083 XM_005617100 XM_005617256 XM_005617565 XM_005618049 XM_005618050 XM_005618051 XM_005618052 XM_005618053 XM_005618057 XM_005618058 XM_005619829 XM_005621073 XM_005621075 XM_005621528
XM_005622466 XM_005623725 XM_005623727 XM_005623728 XM_005626094 XM_005626103 XM_005627647 XM_005627648 XM_005627649 XM_005627650 XM_005627651 XM_005627655 XM_005628500 XM_005630351 XM_005630504 XM_005630995 XM_005630996 XM_005631177 XM_005631807 XM_005631824 XM_005632250 XM_005635382 XM_005638044 XM_005638414 XM_005638474
XM_005638541 XM_005638725 XM_005638728 XM_005638731 XM_005638791 XM_005639325 XM_005639422 XM_005639423 XM_005639424 XM_005639806 XM_005640027 XM_005640173 XM_005640174 XM_005640176 XM_005640179 XM_005640180 XM_005640182 XM_005640259 XM_005641004 XM_005641005 XM_005641006 XM_005641007 XM_005641008 XM_005641169 XM_005641170
XM_005641171 XM_005641174 XM_005641248 XM_005641249 XM_005641892 XM_005642147 XM_005642154 XM_005642272 XM_005642316 XM_014106296 XM_014106297 XM_014106298 XM_014106367 XM_014106368 XM_014106369 XM_014106375 XM_014106376 XM_014106471 XM_014107331 XM_014107332 XM_014107333 XM_014107546 XM_014108939 XM_014108971 XM_014109014
XM_014109029 XM_014109374 XM_014109378 XM_014110140 XM_014110421 XM_014110422 XM_014110653 XM_014110654 XM_014110717 XM_014110718 XM_014110719 XM_014110766 XM_014110767 XM_014110768 XM_014110769 XM_014110770 XM_014111077 XM_014111078 XM_014111609 XM_014111610 XM_014111760 XM_014112009 XM_014112010 XM_014112011 XM_014112012
XM_014112013 XM_014112014 XM_014112015 XM_014112017 XM_014112019 XM_014112020 XM_014112029 XM_014112132 XM_014112134 XM_014112144 XM_014112147 XM_014112149 XM_014112153 XM_014112155 XM_014112250 XM_014113156 XM_014113157 XM_014113158 XM_014113449 XM_014113458 XM_014113459 XM_014113910 XM_014113911 XM_014114230 XM_014114964
XM_014115169 XM_014115250 XM_014115705 XM_014115882 XM_014116516 XM_014117522 XM_014117523 XM_014117524 XM_014117525 XM_014117630 XM_014117722 XM_014117832 XM_014117975 XM_014118170 XM_014119055 XM_014119557 XM_014120000 XM_014120046 XM_014121436 XM_014121437 XM_532701 XM_535503 XM_535985 XM_537065 XM_537237
XM_537432 XM_537997 XM_538509 XM_539311 XM_543764 XM_545241 XM_545567 XM_546000 XM_546969 XM_547269 XM_547308 XM_843875 XM_844298 XM_844506 XM_844605 XM_852262 XM_852470 XM_853513
